Organism: Homo sapiens
Source: Rat Genome Database disease ontology annotations
Evidence codes: EXP inferred from experiment; IAGP association of genotype and phenotype

Genes annotated directly (1):
- KRT14 (keratin 14): EXP from CTD; IAGP from ClinVar; IAGP from OMIM; 1 more

Disease: dermatopathia pigmentosa reticularis
An ectodermal dysplasia characterized by reticulate hyperpigmentation, noncicatricial alopecia, and onychodystrophy that has material basis in heterozygous mutation in the KRT14 gene on chromosome 17q21.2.
Identifier: DOID:0111342
Synonyms: DPR
Parent terms: is a autosomal dominant disease; is a ectodermal dysplasia; is a nail disease; is a Hyperpigmentation; is a Skin Neoplasms; is a alopecia
